# intracranial hypertension

Organism: Homo sapiens
Source: Alliance of Genome Resources disease annotations
Evidence codes: IEP expression pattern

A brain disease that is characterized by high pressure inside the skull, the brain tissue and cerebrospinal fluid, has symptom headache, has symptom vomiting, has symptom altered mental status, has symptom papilledema.

Associated genes (3):
- KCNS1 (potassium voltage-gated channel modifier subfamily S member 1): marker, IEP PMID:27487831
- HTR5A (5-hydroxytryptamine receptor 5A): marker, IEP PMID:27487831
- AQP1 (aquaporin 1 (Colton blood group)): marker, IEP PMID:27487831

Further genes annotated to more specific terms (2):
BDNF PPARA

Identifier: DOID:9428
Synonyms: elevated ICP (intracranial pressure); Elevated Intracranial Pressure; ICP (intracranial pressure) elevation; ICP (intracranial pressure) increase; intracranial pressure increase; raised intracranial pressure
Parent terms: is a brain disease
Child terms with annotated genes: hypertensive encephalopathy (2)
